Organism: Mus musculus
Source: miEAA, miRTarBase mature

microRNAs (9):
- mmu-miR-1b-5p
- mmu-miR-466m-3p
- mmu-miR-466f-3p
- mmu-miR-466b-3p
- mmu-miR-124-3p
- mmu-miR-466c-3p
- mmu-miR-15a-5p
- mmu-miR-466p-3p
- mmu-miR-466o-3p

microRNA set: Atp7a
